Disease: Bardet-Biedl syndrome 13
Species: Drosophila melanogaster
Database: Alliance of Genome Resources disease annotations
Description: A Bardet-Biedl syndrome that has material basis in compound heterozygous mutation in the MKS1 gene on chromosome 17q22.
Identifier: DOID:0110135
Synonyms: BBS13
Parent terms: is a Bardet-Biedl syndrome
Evidence codes: IEA electronic annotation

Associated genes (1):
- Mks1 (Meckel syndrome, type 1): implicated via orthology, IEA based on MKS1 (Hsa)
